microRNA set: Lrif1
Species: Mus musculus
Database: miEAA, miRTarBase mature

microRNAs (1):
mmu-miR-340-5p
